Gene list: Medulla
Species: Mus musculus (genes given as human orthologs)
Database: Harmonizome dataset Allen Brain Atlas Adult Mouse Brain Tissue Gene Expression Profiles
Set type: tissue
Association: gene-tissue associations by differential expression of gene across tissues
Measurement: gene expression by in situ hybridization

High expression (7):
- EPS8L1 (EPS8 signaling adaptor L1)
- FGFR4 (fibroblast growth factor receptor 4)
- POU4F1 (POU class 4 homeobox 1)
- CCDC34 (coiled-coil domain containing 34)
- NFE2L2 (NFE2 like bZIP transcription factor 2)
- CLEC11A (C-type lectin domain containing 11A)
- ANO2 (anoctamin 2)

Low expression (123):
SLC10A2, GNAT2, SPINK1, OPN1LW, CCDC17, RNASE13, NR2F2, PTGER2, TSGA13, WNT2, HSD17B6, RHBG, SLC22A1, YDJC, PTK2, BAIAP2L2, NAA35, LOC100505767, CCN1, DPP4, BICDL2, CDPF1, SLCO1A2, FOXM1, P2RX1,
ZNF226, CLEC7A, CSF3R, RUNX2, BTN2A2, TFCP2L1, CERCAM, NR0B1, ARG2, PRDM1, TOP2B, ALK, CCIN, AGBL3, RCCD1, SLC25A43, GLI3, C1orf185, SLC25A29, ANG, DCLRE1C, SLC11A1, SPINDOC, PIERCE2, MYO15A,
LIPT1, SAP30BP, NIPAL2, CST6, EFNA4, CHMP6, SH3GL3, UGT2A1, MIS12, NXPE4, CASP6, MSR1, C10orf53, TMEM164, HUS1B, LCN2, DRD1, SLC12A1, TMEM200A, RNASE10, FFAR2, TMEM179B, PRRT4, CWH43, SLC35A4,
VSIG2, CCDC125, CSN2, SLC26A1, GNB1L, EFNA2, CCNYL1, CGA, MYO3A, WNT3A, GPR33, MANSC4, ADCY4, PRC1, PUM1, ALX3, FBXO4, THBS4, AMHR2, RIC1, PRRC1, SLC2A9, SRPX, FBXW4, CLNK,
FIGLA, MYL2, NINJ2, ZIC4, OBP2B, CALCRL, CRLS1, TFAP2E, CCND2, CD3D, REC114, DPEP2, CATSPERG, HYAL4, ALDOB, FGF7, CRYZL1, CLEC1B, ENTPD8, ANKRD17, KISS1R, ZNF394, GDF5
